Organism: Homo sapiens
Source: Probes & Drugs

Targets (12):
- ADRA2A (adrenoceptor alpha 2A): cellular pActivity 6.18
- ADRA2C (adrenoceptor alpha 2C): inhibitor; cellular pActivity 7.98
- ALOX15 (arachidonate 15-lipoxygenase): biochemical pActivity 4.5
- HRH1 (histamine receptor H1): antagonist; biochemical pActivity 5.0
- HRH2 (histamine receptor H2): antagonist; biochemical pActivity 5.0
- HRH3 (histamine receptor H3): inhibitor, antagonist; biochemical pActivity 8.3; cellular pActivity 8.28
- HRH4 (histamine receptor H4): antagonist; biochemical pActivity 5.0
- LEF: biochemical pActivity 5.2
- RARA (retinoic acid receptor alpha): cellular pActivity 6.2
- RARB (retinoic acid receptor beta): cellular pActivity 8.0
- RARG (retinoic acid receptor gamma): cellular pActivity 6.3
- TSHR (thyroid stimulating hormone receptor): biochemical pActivity 5.6

Compound: CONESSINE
